Organism: Homo sapiens
Source: Enrichr library Rummagene transcription factors
Set type: gene sets mined from supplementary tables of open-access papers
Resource: https://rummagene.com/

Genes (22):
AIM2 BCAN CASQ1 CD84 COPA CRABP2 DCAF8 DUSP23 ETV3 HDGF IGSF8 IQGAP3 KCNJ10 KCNJ9 KIRREL1 METTL25B MRPL24 PEA15 PIGM SH2D2A SLAMF8 TAGLN2

Gene set: PMC2742312-1479-7364-3-3-221-S3.PDF-30-MEF2D MEF2D
Study: PMC2742312
